Organism: Homo sapiens
Source: miEAA, GO Annotations indirect mature

microRNAs (27):
hsa-miR-1277-5p, hsa-miR-1285-5p, hsa-miR-1468-3p, hsa-miR-190a-3p, hsa-miR-205-5p, hsa-miR-20a-3p, hsa-miR-211-3p, hsa-miR-30d-5p, hsa-miR-3127-5p, hsa-miR-335-5p, hsa-miR-369-3p, hsa-miR-374a-5p, hsa-miR-374b-5p, hsa-miR-410-3p, hsa-miR-4270, hsa-miR-4441, hsa-miR-448, hsa-miR-484, hsa-miR-5011-5p, hsa-miR-5584-5p, hsa-miR-5692b, hsa-miR-5692c, hsa-miR-656-3p, hsa-miR-6754-5p, hsa-miR-6868-3p,
hsa-miR-769-3p, hsa-miR-8063

microRNA set: cartilage development involved in endochondral bone morphogenesis (GO:0060351)
